Pathway: Congenital Bile Acid Synthesis Defect Type II
Species: Mus musculus
Database: PathWhiz, Enrichment Map gene sets
Identifier: PW000192
Note: members projected from human orthologs

Genes (17):
Cyp39a1, Slc27a5, Cyp27a1, Ch25h, Cyp8b1, Cyp7b1, Hsd3b7, Akr1c6, Lipa, Acox2, Scp2, Akr1d1, Hsd17b4, Baat, Cyp46a1, Cyp7a1, Amacr
